# positive regulation of phosphatidylinositol 3-kinase/protein kinase B signal transduction

Organism: Homo sapiens
Source: Gene Ontology annotations
Aspect: biological process
Evidence codes: IBA biological aspect of ancestor; IC inferred by curator; IDA direct assay; IEA electronic annotation; IEP expression pattern; IGI genetic interaction; IMP mutant phenotype; ISS sequence or structural similarity; NAS non-traceable author statement; TAS traceable author statement

Any process that activates or increases the frequency, rate or extent of phosphatidylinositol 3-kinase/protein kinase B signal transduction.

Genes annotated directly (151):
- ADRA2A: involved in, IDA PMID:17215105
- ADRA2B: involved in, IDA PMID:17215105; IEA
- ADRA2C: involved in, IDA PMID:17215105; IEA
- ADTRP: involved in, IMP (has input AKT1; part of phosphatidylinositol 3-kinase/protein kinase B signal transduction; occurs in endothelial cell of umbilical vein) PMID:28341552
- AGT: involved in, IDA (part of angiotensin-activated signaling pathway) PMID:15652490
- AKR1C2: involved in, IDA (happens during cellular response to prostaglandin D stimulus) PMID:18508192
- AKR1C3: involved in, IDA (happens during cellular response to prostaglandin D stimulus) PMID:18508192
- AKT1: involved in, IDA PMID:40285646
- AMBRA1: involved in, IDA PMID:21753002
- ANGPT1: acts upstream of or within positive effect, IDA PMID:18425120 | involved in, IDA PMID:19615361
- APP: involved in, NAS (part of amylin receptor signaling pathway) PMID:22500019
- BECN1: involved in, NAS PMID:25215947
- C1QBP: involved in, IMP PMID:16177118
- CALCR: involved in, IGI with RAMP3, IAPP (part of amylin receptor signaling pathway) PMID:22500019
- CASS4: involved in, IMP PMID:27677288
- CBL: involved in, IMP PMID:17003487
- CCL19: involved in, IDA PMID:14592837; IDA PMID:15059845; IDA PMID:15778365
- CCL21: involved in, IDA PMID:15059845; IDA PMID:15778365
- CCL3: involved in, IEP (occurs in osteoblast) PMID:21403648
- CCL5: involved in, IDA PMID:7544376
- CCR7: involved in, IDA PMID:14592837; IC PMID:15059845; IC PMID:15778365
- CD19: involved in, IMP PMID:9382888
- CHI3L1: involved in, IMP PMID:21385870; IEA
- CPNE1: involved in, IDA PMID:23263657; IMP PMID:25450385
- CSF3: involved in, IDA (part of granulocyte colony-stimulating factor signaling pathway) PMID:23001182
- CX3CL1: involved in, IGI with UniProtKB:P35411 (occurs in microglial cell) PMID:10415068; IGI with UniProtKB:P35411 (occurs in hippocampal neuron; part of chemokine-mediated signaling pathway) PMID:10869418; ISS (occurs in aortic smooth muscle cell; part of chemokine-mediated signaling pathway)
- CX3CR1: involved in, ISS (occurs in hippocampal neuron; part of chemokine-mediated signaling pathway)
- DAG1: involved in, ISS (part of negative regulation of muscle cell apoptotic process); IEA
- DCN: acts upstream of or within, IDA PMID:23798385
- EFNA5: involved in, NAS PMID:19036963
- EGF: involved in, IDA (occurs in retinal pigment epithelial cell; part of epidermal growth factor receptor signaling pathway) PMID:31915155; IGI with PIK3CD (occurs in retinal pigment epithelial cell; part of epidermal growth factor receptor signaling pathway) PMID:31915155
- EGFR: involved in, IMP (part of epidermal growth factor receptor signaling pathway) PMID:17655843
- ENG: involved in, IGI with RNAcentral:URS00005A8080_9606 (occurs in endothelial cell of umbilical vein) PMID:26857067
- ERBB3: involved in, TAS PMID:17701904
- EXTL3: involved in, IDA (part of positive regulation of keratinocyte proliferation) PMID:22727489; IDA (part of negative regulation of keratinocyte differentiation) PMID:22727489; IDA (part of negative regulation of inflammatory response to wounding) PMID:27830702; IEA
- FAM110C: involved in, IMP PMID:19698782
- FERMT2: involved in, IDA (part of positive regulation of epithelial to mesenchymal transition) PMID:24226523
- FGF2: involved in, IDA PMID:20011604; IDA PMID:26451614; IDA (occurs in retinal pigment epithelial cell; part of fibroblast growth factor receptor signaling pathway) PMID:31915155; IGI with PIK3CD (occurs in retinal pigment epithelial cell; part of fibroblast growth factor receptor signaling pathway) PMID:31915155
- FGFR1: involved in, TAS PMID:15863030; IGI with RNAcentral:URS000058BB84_9606, FGF2 PMID:26451614
- FGFR3: involved in, IMP PMID:11294897; TAS PMID:15748888
- FGR: involved in, IMP PMID:10739672
- FLT1: involved in, IMP PMID:14633857
- FLT3 (fms related receptor tyrosine kinase 3): involved in, TAS PMID:12951584
- FN1 (fibronectin 1): involved in, IDA (occurs in fibroblast) PMID:19126672
- FPR2: involved in, ISS (occurs in microglial cell; positively regulates ERK1 and ERK2 cascade; occurs in astrocyte; positively regulates ERK1 and ERK2 cascade)
- FSHR: involved in, IMP PMID:24058690
- GAB1: involved in, TAS (causally upstream of vasodilation) PMID:26706435
- GAS6: involved in, IDA PMID:16359517; IDA PMID:16723520; IDA PMID:18680538; IDA PMID:20103767; 2 more
- GATA3: involved in, IMP PMID:19674970
- GCNT2 (glucosaminyl (N-acetyl) transferase 2 (I blood group)): involved in, IMP PMID:21750175
- GDF15: involved in, IDA PMID:28846097; IMP PMID:28846099
- GFRAL: involved in, IDA PMID:28846097
- GH1 (growth hormone 1): involved in, IDA PMID:7782332
- GPER1: involved in, IDA PMID:15705806
- GRM2: involved in, ISS (occurs in astrocyte of the cerebral cortex); IEA
- H19: acts upstream of, IMP (occurs in hepatocyte) PMID:31574452
- HAX1 (HCLS1 associated protein X-1): involved in, IMP (part of granulocyte colony-stimulating factor signaling pathway) PMID:23001182
- HBEGF: involved in, IMP (part of epidermal growth factor receptor signaling pathway) PMID:17655843
- HCLS1: involved in, IMP (part of granulocyte colony-stimulating factor signaling pathway) PMID:23001182
- HCST: involved in, IDA PMID:10426994; IEA; IBA
- HGF: involved in, IDA (part of negative regulation of hydrogen peroxide-mediated programmed cell death) PMID:20655899
- HIP1: involved in, IC PMID:14732715
- HPSE: involved in, IDA PMID:15044433; IEA
- IAPP (islet amyloid polypeptide): involved in, IGI with ComplexPortal:CPX-3187, RAMP3, CALCR (part of amylin receptor signaling pathway) PMID:22500019
- IGF1: involved in, IMP (part of growth hormone receptor signaling pathway) PMID:19057511; IMP (causally upstream of ERK1 and ERK2 cascade; occurs in trophectodermal cell) PMID:24508636; NAS PMID:26944318; IDA PMID:40285646; 4 more
- IGF1R: involved in, IDA (part of insulin-like growth factor receptor signaling pathway) PMID:7692086; IBA; IEA
- IGF2: involved in, IDA PMID:11500939; ISS (part of insulin receptor signaling pathway; causally upstream of positive regulation of glycogen biosynthetic process); IBA; IEA
- IL18: involved in, IDA (occurs in saphenous vein; causally upstream of positive regulation of smooth muscle cell proliferation; part of interleukin-18-mediated signaling pathway) PMID:21321938
- IL1B: involved in, IDA (part of smooth muscle adaptation) PMID:16477012
- IL1R1: involved in, IDA (part of smooth muscle adaptation) PMID:16477012
- IL26: involved in, IDA PMID:18483078
- INS (insulin): involved in, IDA PMID:11500939; IDA (part of insulin receptor signaling pathway) PMID:25240198; IDA PMID:7688386; IDA (part of insulin receptor signaling pathway) PMID:8702995
- INSR: involved in, IMP PMID:11500939; IDA PMID:7556070; IBA; IEA
- ITGB1: involved in, IDA PMID:24044949
- ITGB1BP1: involved in, IDA PMID:20616313
- JAK2: involved in, TAS; ISS; IEA
- KDR: involved in, IMP (part of VEGF-activated neuropilin signaling pathway) PMID:24863063; IDA PMID:9804796
- KIT: involved in, TAS PMID:16129412
- LAMA1: involved in, ISS (part of negative regulation of muscle cell apoptotic process); IEA
- LARGE1: involved in, IC (part of negative regulation of muscle cell apoptotic process) PMID:15210115
- LTK: involved in, IMP PMID:9223670
- MAZ: involved in, IDA PMID:25487955
- MFHAS1: involved in, IMP PMID:29168081
- MIR126: involved in, ISS (occurs in adult endothelial progenitor cell); ISS (occurs in spinal cord)
- MIR138-1: involved in, ISS (occurs in smooth muscle cell of the pulmonary artery)
- MIR199A1: involved in, ISS (occurs in regular atrial cardiac myocyte; occurs in adult organism); ISS (occurs in regular atrial cardiac myocyte; part of cellular response to hypoxia; part of adenylate cyclase-activating adrenergic receptor signaling pathway involved in heart process; occurs in adult organism); ISS (occurs in ventricular cardiac muscle cell; part of cellular response to hypoxia; occurs in embryo stage); ISS (occurs in ventricular cardiac muscle cell; part of cellular response to hypoxia; part of adenylate cyclase-activating adrenergic receptor signaling pathway involved in heart process; occurs in embryo stage)
- MIR21 (microRNA 21): acts upstream of, IDA PMID:16762633; IMP (occurs in mesangial cell; part of cellular response to transforming growth factor beta stimulus) PMID:22879939
- MIR29A (microRNA 29a): acts upstream of, IDA PMID:21573166
- MIR675: acts upstream of, IMP (occurs in hepatocyte) PMID:31574452
- MST1R: involved in, IDA (occurs in bronchial epithelial cell) PMID:12676986
- MTDH (metadherin): involved in, IDA PMID:17704808
- MTOR (mechanistic target of rapamycin kinase): involved in, TAS
- MYOC: involved in, IDA PMID:21656515
- NEDD4: involved in, IMP PMID:17218260
- NKX3-1: involved in, IDA PMID:20395202
- NRXN1: involved in, IDA (occurs in cerebral cortex neuron) PMID:26078884
- NTF3: involved in, IDA PMID:23027130
- NTRK1: involved in, TAS PMID:19036963; IBA; IEA
- NTRK2: involved in, TAS PMID:19036963; ISS; IBA
- NTRK3: involved in, TAS PMID:19036963; IDA PMID:23027130; IBA
- NTS: acts upstream of, IDA PMID:21806946
- OSBPL8: involved in, ISS (occurs in cardiac muscle cell; part of cellular response to insulin stimulus)
- OSM: involved in, IGI with RNAcentral:URS0000574A2C_9606 (occurs in CD4-positive helper T cell; part of oncostatin-M-mediated signaling pathway) PMID:28972028
- P2RX4: involved in, ISS (occurs in microglial cell; part of cellular response to ATP)
- P2RY12 (purinergic receptor P2Y12): involved in, ISS (occurs in microglial cell; part of cellular response to ATP); ISS (part of phospholipase C-activating G protein-coupled receptor signaling pathway; part of positive regulation of microglial cell migration) PMID:20091784
- PARK7: involved in, IMP (has input AKT1; part of cellular response to hydrogen peroxide) PMID:22492997
- PDGFA: involved in, IDA PMID:11788434; IDA PMID:19019919; IBA
- PDGFB: involved in, IDA PMID:10734101; IDA PMID:11788434; IDA (part of smooth muscle adaptation) PMID:16477012; IDA PMID:16530387; 3 more
- PDGFRA: involved in, TAS PMID:10734113; IEA
- PDGFRB: involved in, IDA PMID:1314164; IDA (part of smooth muscle adaptation) PMID:16477012; ISS; IEA
- PDPK1: involved in, IDA PMID:9094314; IDA (has input AKT1) PMID:9368760; TAS
- PECAM1: involved in, IMP (causally upstream of vasodilation) PMID:26706435
- PIK3CA: involved in, IGI with VEGFA (occurs in endothelial cell of umbilical vein; part of vascular endothelial growth factor signaling pathway) PMID:30496354
- PIK3CG: involved in, IDA PMID:12507995
- PIK3R5: involved in, ISS; IBA
- PINK1: involved in, IDA PMID:21177249
- PRKCA: involved in, ISS (part of negative regulation of cytokine production involved in inflammatory response)
- PRKD1: involved in, IDA (has input PIK3C3) PMID:22095288
- PTK2: involved in, IMP PMID:15166238; IGI with RNAcentral:URS000060A1F4_9606 (part of positive regulation of epithelial to mesenchymal transition) PMID:26944318
- PTK2B: acts upstream of positive effect, ISS
- PTPN11: involved in, IMP (occurs in endothelial cell of umbilical vein; causally upstream of vasodilation) PMID:26706435; IEA
- PTPN6: involved in, IMP PMID:19838216; IEA
- PTPRJ: involved in, IMP PMID:18936167
- RAMP3: involved in, IGI with ComplexPortal:CPX-1134, CALCR (part of amylin receptor signaling pathway) PMID:22500019
- RELN: involved in, ISS (occurs in hippocampal neuron); IEA
- RET: involved in, IMP PMID:28846097
- RICTOR (RPTOR independent companion of MTOR complex 2): involved in, IDA PMID:21343617; IDA PMID:22084251; IBA; IEA
- RTN4: involved in, IMP PMID:27353365
- SELP: involved in, IDA PMID:17632516
- SEMA3E: involved in, IDA (occurs in hypothalamic gonadotropin-releasing hormone neuron; part of gonadotrophin-releasing hormone neuronal migration to the hypothalamus; occurs in brain) PMID:25985275
- SEMA4D: involved in, IMP PMID:16055703
- SLC9D1: involved in, IDA PMID:40285646
- SPRY2: involved in, IMP PMID:18070883
- SRC: involved in, IMP (has input AKT1; has input FOXO3) PMID:19767770; TAS
- TCF7L2: acts upstream of, IMP PMID:19386626
- TEK: acts upstream of or within positive effect, IMP PMID:18425120 | involved in, IDA PMID:19615361; IBA
- TGFB1: involved in, IDA (part of transforming growth factor beta receptor signaling pathway) PMID:18625725
- TGFB2: involved in, IDA (part of transforming growth factor beta receptor signaling pathway) PMID:18223299
- TGFBR1: involved in, IDA (part of transforming growth factor beta receptor signaling pathway) PMID:18625725
- THBS1: involved in, IDA PMID:18653767
- THPO: involved in, IDA PMID:15337790; ISS; IEA
- TNF: involved in, ISS (occurs in aortic smooth muscle cell; positively regulates canonical NF-kappaB signal transduction); IEA
- TREM2: involved in, ISS (happens during neuroinflammatory response; part of regulation of oxidative stress-induced neuron intrinsic apoptotic signaling pathway; occurs in hippocampal pyramidal neuron; happens during cellular response to magnesium starvation); IEA
- TSPYL5: involved in, IMP PMID:20079711
- TXN: involved in, IMP (has input AKT1; part of cellular response to hydrogen peroxide) PMID:22492997
- UNC5B: involved in, IMP PMID:18469807
- VEGFA: involved in, IMP (part of VEGF-activated neuropilin signaling pathway) PMID:24863063; IDA (occurs in endothelial cell of umbilical vein; part of vascular endothelial growth factor signaling pathway) PMID:30496354; IDA (occurs in endothelial cell of coronary artery; part of vascular endothelial growth factor signaling pathway) PMID:30496354; IGI with PIK3CA (occurs in endothelial cell of umbilical vein; part of vascular endothelial growth factor signaling pathway) PMID:30496354; 3 more
- VEGFB (vascular endothelial growth factor B): involved in, IDA PMID:18259607
- WNT16: involved in, IMP (part of Wnt signaling pathway) PMID:19951988
- WNT5A: acts upstream of, IDA (part of Wnt signaling pathway) PMID:20034610
- XBP1: involved in, IDA (positively regulates vascular associated smooth muscle cell migration; has input AKT1) PMID:26315405

Genes annotated directly: involved in, ISS; IEA (13):
CCDC88A CSF1R EPHA8 ERFE F2R F2RL1 LEP LIN28A MYDGF PIK3AP1 PLXNB1 SIRT1 TYRO3

Genes annotated directly: involved in, IEA (11):
ADORA1 ARFGEF1 ARRB2 BAG4 FYN HNF1A IRS2 NGF NOX4 PROS1 STOX1

Genes annotated directly: involved in, IBA (11):
PDGFC DDR2 AXL PRR5 PRR5L VAV2 PDGFD RYK VAV3 VAV1 DDR1

Genes annotated directly: involved in, ISS (7):
- SEMA5A (semaphorin 5A)
- BTBD10 (BTB domain containing 10)
- ADAM8 (ADAM metallopeptidase domain 8)
- PHB1 (prohibitin 1)
- IRS1 (insulin receptor substrate 1)
- RASD2 (RASD family member 2)
- MYORG (myogenesis regulating glycosidase)

Shown not to apply (1):
- XBP1 : involved in, IDA PMID:26315405

Complexes and other annotated entities (4):
- Amylin receptor 3 complex: involved in, IGI with ComplexPortal:CPX-1134 (part of amylin receptor signaling pathway) PMID:22500019
- Amyloid-beta protein 42 oligomeric complex: involved in, IGI with ComplexPortal:CPX-3187, RAMP3, CALCR (part of amylin receptor signaling pathway) PMID:22500019
- hsa-miR-155-5p: acts upstream of, IGI with NTS PMID:21806946
- microRNA mir-214: involved in, ISS (occurs in ventricular cardiac muscle cell; part of cellular response to hypoxia; occurs in embryo stage); ISS (occurs in ventricular cardiac muscle cell; part of cellular response to hypoxia; part of adenylate cyclase-activating adrenergic receptor signaling pathway involved in heart process; occurs in embryo stage); ISS (occurs in regular atrial cardiac myocyte; occurs in adult organism); ISS (occurs in regular atrial cardiac myocyte; part of cellular response to hypoxia; part of adenylate cyclase-activating adrenergic receptor signaling pathway involved in heart process; occurs in adult organism)

Identifier: GO:0051897
Synonyms: positive regulation of phosphatidylinositol 3-kinase signaling/protein kinase B signal transduction; positive regulation of PI3K-PKB/Akt pathway; positive regulation of PI3K/Akt signal transduction; positive regulation of PI3K/PKB signal transduction
Parent terms: is a regulation of phosphatidylinositol 3-kinase/protein kinase B signal transduction; is a positive regulation of intracellular signal transduction
Regulates: positively regulates phosphatidylinositol 3-kinase/protein kinase B signal transduction
